# pituitary adenylate cyclase activating polypeptide activity

Organism: Homo sapiens
Source: Harmonizome dataset GO Molecular Function Annotations 2023
Set type: molecular function
Association: gene-molecular function associations from curated gene annotations
Measurement: association by literature curation

The action characteristic of pituitary adenylate cyclase activating polypeptide, a peptide produced in the hypothalamus that binds to receptors to exert pleiotropic effects including control of neurotransmitter release, vasodilation, bronchodilation, activation of intestinal motility, increase in insulin and histamine secretion, immune modulation, and stimulation of cell proliferation and differentiation. (Gene Ontology, GO_0016521)

Genes (1):
- ADCYAP1 (adenylate cyclase activating polypeptide 1)

Link: http://amigo.geneontology.org/amigo/term/GO:0016521
